# adult fruitless dPR1 neuron

Organism: Drosophila melanogaster
Source: FlyBase phenotype annotations (phenotypic class, or the anatomical structure affected)

Male-specific fruitless neuron with its soma in the anterior prothoracic neuromere (von Philipsborn et al., 2011). It innervates the wing neuropil bilaterally (von Philipsborn et al., 2011). It plays a role in male pulse song (von Philipsborn et al., 2011; Lillvis et al., 2024). There is one of these cells per hemisphere and it also expresses doublesex (von Philipsborn et al., 2011; Lillvis et al., 2024). It is cholinergic (Lillvis et al., 2024).

Genes whose perturbation gives this phenotype (1):
- fru (fruitless): fru<M> (ectopic, female) PMID:24440391; fru<F> PMID:24440391

Identifier: FBbt:00110856
Synonyms: dPR1 neuron; fru-dPR1
Parent terms: is a prothoracic neuron; is a fruitless expressing neuron; is a adult doublesex neuron; is a male-specific neuron; is a adult cholinergic neuron; is a adult VNC neuron
